SH3KBP1
Homo sapiens, Enrichr library BioPlex 2017

Set type: proteins that physically interact with the named protein or belong to its complex
Resource: http://bioplex.hms.harvard.edu/

Genes (28):
ARAP1 ARHGAP17 ARHGAP44 ASAP1 ASAP2 CAPZA1 CAPZA2 CAPZB CBL CD2AP CDC27 CHMP5 FBXO28 GAS2L1 KLC2 MDC1 MICALL1 MRPL12 PALS1 RTKN2 SH3BP1 SH3D19 STAP1 SYNJ2 TCP10L
TP63 USP27X ZNF764
